Carcinoid Tumors
Homo sapiens, Enrichr library MAGMA Drugs and Diseases

Set type: genes mapped to variants associated with a trait
Resource: https://github.com/nybell/drugsets/tree/main/DATA/GENESETS

Genes (12):
IGFBP1, KLK3, LPAR2, MPO, NF2, PIK3CB, PIK3CG, SSTR1, SSTR2, SSTR3, SSTR5, TG
